Nicotine addiction GSE11208
Homo sapiens, Enrichr library Disease Signatures from GEO down 2014

Study: GSE11208
Set type: genes differentially expressed in disease samples or models against controls
Resource: http://www.ncbi.nlm.nih.gov/geo/

Genes (300):
ZKSCAN2, RNASEH2C, BARD1, GEMIN6, NEFH, PDCD10, DERL3, PLA2G12A, WDHD1, FUZ, MAP4K4, GEMIN2, DTD2, FAM13B, WDR36, IFITM2, ZNRF1, NSD1, TMEM97, TBC1D10B, AP5Z1, NUP58, HMGN3, AMZ2, LCMT1,
NKAP, BNIP1, HNRNPUL1, RASSF3, CHURC1, TMEM74, MLF2, CLDN11, KIAA1191, SNORA21, SS18L1, PILRA, C1orf216, PIAS3, SF3B5, CRY1, XTBD1, SNX17, CMC1, BTBD3, HACD4, BRD4, ADAT1, BRMS1, AGPAT1,
AKR7A2, KAT7, CDT1, FHOD1, GON4L, GPX8, REEP6, ATRIP, MAVS, MMADHC, TMEM60, LUC7L2, STRN, AZI2, MEIS3P1, SPIN2B, FASTKD1, DDB1, CASKIN1, PHLPP1, IGLON5, FMR1, COPS7A, VGF, MED1,
FLJ31715, CEP76, VPS4B, CCDC125, VCF1, ARHGAP5, SLC29A1, MEIOC, UGDH, IMMP1L, ASB13, SMNDC1, RPRD2, MDH1, HTT, STAM, SLC35E1, GRB2, SDR39U1, AKR1E2, MRPL58, GLMP, XPO1, ABR, FANCA,
ANAPC7, KMT5A, RRP36, HARS2, SELENOH, SRGAP1, USP11, ZHX3, MRPL52, LIMS2, RBM27, OGFOD3, RSBN1L, MAP2K4, GPATCH2, LAMP2, RPAP1, TNPO1, FLOT2, DROSHA, WDR3, DCAF15, FKSG49, IFT70A, FSHR,
DNMT3B, RWDD4, SF3A3, FNBP1L, CCDC9, PHF13, CTTN, CCDC28A, UBE2R2, TMUB2, NUCB1, KANSL1, UBE2J2, TTC1, DUS4L, CPSF3, PAK1, SNRPA1, ARHGAP1, NUP210, NBPF8, COG4, PIK3C2B, TLNRD1, SH3BP5,
CACNB2, NINL, NUP98, PRKX, ZNF664, ALKBH8, ANKRD27, VEGFB, NALF1, PTGES3L-AARSD1, PPWD1, LUZP1, MMUT, PTGES2, DUSP28, AFG3L2, NEDD8, MRPL19, LIAT1, SELENOW, ARHGEF3, SSR1, SPHAR, H4C11, USP4,
QRSL1, RNF38, SUZ12, SMYD4, SEC16A, BAP1, DENR, SEC61A2, TUFM, PGAP4, PRPF38B, SECISBP2, NOCT, IKZF3, C22orf39, DPYSL4, FLOT1, PNMA8A, NUDT13, BRAT1, DCHS1, SLAIN1, SMARCD1, BAZ1A, TMEM121B,
RNF114, USP3, ARMCX3, GOLGA8IP, CSE1L, GRK3, LARS2, PDCD2L, PACS2, CSTF1, HPS1, MTDH, PRRC2C, EMC9, CTNND1, NAT10, SLC10A5, TRIM13, MCRS1, TRIM33, NTAN1, SFXN1, SLC25A25, PPP2R3A, RPGRIP1,
MCCC1, HDAC2, MYO19, GTF2A2, ZNF280D, OSBPL2, NFX1, CALM3, FBRSL1, IFIT5, RBM20, CTSK, PRDM10, RPIA, MAP3K5, STK36, EFL1, TMEM98, PLEKHA5, NTPCR, NUDT19, NPM3, HACE1, DPYSL5, FASTKD4,
GOPC, CHAMP1, RHEB, TXN2, RCN2, ZNF253, EML1, PIGB, LOC100506469, TRIP4, OS9, TRIM16L, WIPF2, DESI2, DAZAP1, DTNBP1, GOSR2, STK25, PUS7, RBM26-AS1, CHTF18, VAMP2, DNMT1, RETREG2, PPFIA3,
PKN1, AMOTL2, IGSF9, RHOBTB1, CDC23, BEX1, STK39, CHMP4A, ZNF793, ATAD3A, LSM3, AMT, YY1AP1, BRI3, HIKESHI, PRR12, PIGM, MICAL1, PRLHR, TCFL5, SFMBT1, VEZF1, AACS, EFCAB6, SULT1A2
